Organism: Homo sapiens
Source: miEAA, GO Annotations indirect mature

microRNAs (30):
hsa-miR-103b, hsa-miR-1226-5p, hsa-miR-124-3p, hsa-miR-1304-5p, hsa-miR-3126-5p, hsa-miR-3194-3p, hsa-miR-335-5p, hsa-miR-4510, hsa-miR-4533, hsa-miR-4747-5p, hsa-miR-5196-5p, hsa-miR-548an, hsa-miR-558, hsa-miR-5691, hsa-miR-584-3p, hsa-miR-603, hsa-miR-6127, hsa-miR-6129, hsa-miR-6130, hsa-miR-6133, hsa-miR-6728-3p, hsa-miR-6734-5p, hsa-miR-6805-3p, hsa-miR-6828-3p, hsa-miR-6834-5p,
hsa-miR-6875-5p, hsa-miR-767-3p, hsa-miR-8080, hsa-miR-8485, hsa-miR-9500

microRNA set: actin cap (GO:0030478)
